GO term: sucrose alpha-glucosidase activity
Species: Aspergillus nidulans FGSC A4
Database: Gene Ontology annotations
Description: Catalysis of the reaction: sucrose + H2O = alpha-D-glucose + beta-D-fructose.
Identifier: GO:0004575
Synonyms: sucrose alpha-D-glucohydrolase activity
Parent terms: is a beta-fructofuranosidase activity; is a alpha-glucosidase activity
Aspect: molecular function
Evidence codes: IBA biological aspect of ancestor

Genes annotated directly (1):
- ANIA_05012 (uncharacterized protein): enables, IBA
